Organism: Mus musculus
Source: miEAA, miRTarBase mature

microRNAs (3):
mmu-miR-3471, mmu-let-7b-5p, mmu-miR-129-5p

microRNA set: Limd1
